MED30 (Homo sapiens): relations recorded in curated interaction databases

MED30 interacts with ACAD11 (BioGRID) [PMID 24981860]; APOA2 (BioGRID) [PMID 24981860]; APP (BioGRID) [PMID 21832049]; ATG16L1 (BioGRID) [PMID 30196744]; BIRC5 (IntAct/BioGRID) [PMID 28514442, 33961781]; BRD2 (BioGRID) [PMID 30554943]; BRD3 (BioGRID) [PMID 30554943]; BRD4 (BioGRID) [PMID 30554943, 32416067]; CARTPT (BioGRID) [PMID 33961781]; CBX4 (HPRD) [PMID 15175163]; CCNC (IntAct/BioGRID/HPRD) [PMID 15175163, 24981860, 26186194, 33961781]; CCNH (IntAct) [PMID 33707221]; CDK11B (HPRD) [PMID 15175163]; CDK19 (IntAct/BioGRID) [PMID 15175163, 23602568, 24981860, 26186194, 28514442, 33961781]; CDK7 (IntAct) [PMID 33707221]; CDK8 (IntAct/BioGRID/HPRD) [PMID 15175163, 18691967, 23602568, 24981860, 26186194, 26496610 and 3 more]; DOCK8 (IntAct/BioGRID) [PMID 25416956]; E2F4 (BioGRID) [PMID 35253629]; EHMT2 (BioGRID) [PMID 18691967]; ERCC2 (IntAct) [PMID 33707221]; ERCC3 (IntAct) [PMID 33707221]; ESR1 (IntAct) [PMID 21182203]; FBXL19 (BioGRID) [PMID 33961781]; FBXW7 (BioGRID) [PMID 23322298]; GTF2A1 (IntAct) [PMID 33707221].
MED30 interacts with GTF2A2 (IntAct) [PMID 33707221]; GTF2B (IntAct) [PMID 33707221]; GTF2E1 (IntAct) [PMID 33707221]; GTF2E2 (IntAct) [PMID 33707221]; GTF2F1 (IntAct) [PMID 33707221]; GTF2F2 (IntAct) [PMID 33707221]; GTF2H1 (IntAct) [PMID 33707221]; GTF2H2 (IntAct) [PMID 33707221]; GTF2H3 (IntAct) [PMID 33707221]; GTF2H4 (IntAct) [PMID 33707221]; GTF2H5 (IntAct) [PMID 33707221]; H2BC9 (IntAct/BioGRID) [PMID 30021884]; HERC2 (BioGRID) [PMID 29511261]; HGS (IntAct/BioGRID) [PMID 32296183]; HRG (BioGRID) [PMID 33961781]; HTT (IntAct) [PMID 32814053]; IFT20 (IntAct/BioGRID) [PMID 32296183]; INSYN1 (BioGRID) [PMID 33961781]; KRTAP10-9 (IntAct/BioGRID) [PMID 25416956]; MED1 (IntAct/BioGRID/HPRD) [PMID 15175163, 15989967, 18691967, 20133760, 24882805, 24981860 and 2 more]; MED10 (IntAct/BioGRID) [PMID 14576168, 15175163, 15989967, 24882805, 24981860, 33707221 and 2 more]; MED11 (IntAct/BioGRID/HPRD) [PMID 15175163, 24882805, 24981860, 26344197, 33707221, 35271311]; MED12 (IntAct/BioGRID/HPRD) [PMID 15175163, 15989967, 18691967, 20133760, 24981860, 26496610 and 2 more]; MED12L (BioGRID) [PMID 24981860]; MED13 (IntAct/BioGRID/HPRD) [PMID 15175163, 15989967, 24981860, 29568061].
MED30 interacts with MED13L (IntAct/BioGRID) [PMID 15175163, 24981860]; MED14 (IntAct/BioGRID/HPRD) [PMID 15175163, 24882805, 24981860, 33707221, 35271311]; MED15 (IntAct/BioGRID/HPRD) [PMID 15175163, 24882805, 24981860, 33707221]; MED16 (IntAct/BioGRID/HPRD) [PMID 15175163, 15989967, 24882805, 24981860, 33707221]; MED17 (BIND/IntAct/BioGRID/HPRD) [PMID 12584197, 15175163, 15989967, 24882805, 24981860, 33707221 and 2 more]; MED18 (IntAct/BioGRID/HPRD) [PMID 15175163, 20133760, 24882805, 24981860, 28514442, 33707221 and 2 more]; MED19 (IntAct/BioGRID/HPRD) [PMID 14576168, 15175163, 21729782, 24882805, 24981860, 26186194 and 4 more]; MED20 (IntAct/BioGRID/HPRD) [PMID 15175163, 15989967, 24882805, 24981860, 25281560, 33707221 and 2 more]; MED21 (IntAct/BioGRID/HPRD) [PMID 12584197, 15175163, 15989967, 24882805, 24981860, 28514442 and 3 more]; MED22 (BIND/IntAct/BioGRID/HPRD) [PMID 12584197, 15175163, 24882805, 24981860, 33707221, 33961781 and 1 more]; MED23 (IntAct/BioGRID/HPRD) [PMID 15175163, 18691967, 24882805, 25281560, 33707221, 33961781]; MED24 (IntAct/BioGRID/HPRD) [PMID 15175163, 15989967, 24882805, 24981860, 33707221, 33961781]; MED25 (IntAct/BioGRID/HPRD) [PMID 15175163, 24882805, 33707221, 35271311]; MED26 (IntAct/BioGRID/HPRD) [PMID 15175163, 21729782, 24882805, 24981860]; MED27 (BIND/IntAct/BioGRID/HPRD) [PMID 12584197, 15175163, 24882805, 24981860, 26344197, 33707221 and 1 more]; MED28 (IntAct/BioGRID/HPRD) [PMID 11591653, 15175163, 20133760, 24882805, 24981860, 32296183 and 3 more]; MED29 (IntAct/BioGRID/HPRD) [PMID 15175163, 24882805, 24981860, 33707221, 33961781, 35271311]; MED31 (IntAct/BioGRID/HPRD) [PMID 15175163, 24882805, 24981860, 33707221, 35271311]; MED4 (BIND/IntAct/BioGRID/HPRD) [PMID 12584197, 15175163, 24882805, 24981860, 25281560, 33707221 and 2 more]; MED6 (IntAct/BioGRID/HPRD) [PMID 12584197, 15175163, 15989967, 18691967, 24882805, 24981860 and 2 more]; MED7 (IntAct/BioGRID/HPRD) [PMID 15175163, 24882805, 24981860, 26186194, 28514442, 33707221 and 1 more]; MED8 (IntAct/BioGRID/HPRD) [PMID 12584197, 15175163, 24882805, 24981860, 33707221, 35271311]; MED9 (IntAct/BioGRID/HPRD) [PMID 14638676, 15175163, 24882805, 24981860, 33707221, 35271311]; MNAT1 (IntAct) [PMID 33707221]; MTA2 (IntAct/BioGRID) [PMID 20211142].
MED30 interacts with MYC (BioGRID) [PMID 30415952]; MYZAP (BioGRID) [PMID 24981860]; NAP1L2 (IntAct/BioGRID) [PMID 32296183]; NME7 (IntAct/BioGRID) [PMID 32296183]; NUDCD1 (IntAct) [PMID 29021621]; PCBD2 (IntAct/BioGRID) [PMID 20211142]; POLR2A (IntAct/BioGRID) [PMID 15989967, 24981860, 33707221]; POLR2B (IntAct/BioGRID) [PMID 24981860, 33707221]; POLR2C (IntAct/BioGRID) [PMID 24981860, 33707221]; POLR2D (IntAct/BioGRID) [PMID 24981860, 33707221]; POLR2E (IntAct/BioGRID) [PMID 24981860, 33707221, 35271311]; POLR2F (IntAct/BioGRID) [PMID 15989967, 33707221]; POLR2G (IntAct/BioGRID) [PMID 24981860, 26186194, 28514442, 33707221, 33961781]; POLR2H (IntAct/BioGRID) [PMID 24981860, 33707221]; POLR2I (IntAct/BioGRID) [PMID 24981860, 33707221]; POLR2J (IntAct/BioGRID) [PMID 24981860, 33707221, 33961781]; POLR2K (IntAct) [PMID 33707221]; POLR2L (IntAct/BioGRID) [PMID 24981860, 33707221]; POLR2M (IntAct/BioGRID) [PMID 24981860]; PTBP3 (IntAct) [PMID 22575643]; RPAP2 (IntAct/BioGRID) [PMID 24981860]; RPS6KL1 (BioGRID) [PMID 33961781]; SS18L1 (IntAct/BioGRID) [PMID 20211142]; STN1 (BioGRID) [PMID 20133760]; TACC2 (HPRD) [PMID 15175163].
MED30 interacts with TADA2A (BioGRID) [PMID 20508642]; TBP (IntAct) [PMID 33707221]; TNIP2 (BioGRID) [PMID 27609421]; TP53BP1 (IntAct/BioGRID) [PMID 29656893]; ZC3H13 (BioGRID) [PMID 20133760]; ZFP36 (BioGRID) [PMID 21784977].
MED30 is in a complex with CCNC (CORUM) [PMID 15175163]; CDK19 (CORUM) [PMID 15175163]; CDK8 (CORUM) [PMID 15175163]; MED1 (IntAct/CORUM) [PMID 14576168, 14681455, 15175163, 35725906]; MED10 (IntAct/CORUM) [PMID 14576168, 14681455, 15175163, 35725906]; MED11 (IntAct/CORUM) [PMID 14576168, 14681455, 15175163, 35725906]; MED12 (CORUM) [PMID 15175163]; MED13 (CORUM) [PMID 14576168, 15175163]; MED13L (CORUM) [PMID 14576168, 15175163]; MED14 (IntAct/CORUM) [PMID 14576168, 14681455, 15175163, 35725906]; MED15 (IntAct/CORUM) [PMID 14576168, 14681455, 15175163, 35725906]; MED16 (IntAct/CORUM) [PMID 14576168, 14681455, 15175163, 35725906]; MED17 (IntAct/CORUM) [PMID 14576168, 14681455, 15175163, 35725906]; MED18 (IntAct/CORUM) [PMID 14576168, 14681455, 15175163, 35725906]; MED19 (IntAct/CORUM) [PMID 14576168, 14681455, 15175163, 35725906]; MED20 (IntAct/CORUM) [PMID 14576168, 14681455, 15175163, 35725906]; MED21 (IntAct/CORUM) [PMID 14576168, 14681455, 15175163, 35725906]; MED22 (IntAct/CORUM) [PMID 14576168, 14681455, 15175163, 35725906]; MED23 (IntAct/CORUM) [PMID 14576168, 14681455, 15175163, 35725906]; MED24 (IntAct/CORUM) [PMID 14576168, 14681455, 15175163, 35725906]; MED25 (IntAct/CORUM) [PMID 14576168, 14681455, 15175163, 35725906]; MED26 (IntAct/CORUM) [PMID 14576168, 14681455, 15175163, 35725906]; MED27 (IntAct/CORUM) [PMID 14576168, 14681455, 15175163, 35725906]; MED28 (IntAct/CORUM) [PMID 14681455, 15175163, 35725906]; MED29 (IntAct/CORUM) [PMID 14576168, 14681455, 15175163, 35725906].
MED30 is in a complex with MED31 (IntAct/CORUM) [PMID 14576168, 14681455, 15175163, 35725906]; MED4 (IntAct/CORUM) [PMID 14576168, 14681455, 15175163, 35725906]; MED6 (IntAct/CORUM) [PMID 14576168, 14681455, 15175163, 35725906]; MED7 (IntAct/CORUM) [PMID 14576168, 14681455, 15175163, 35725906]; MED8 (IntAct/CORUM) [PMID 14576168, 14681455, 15175163, 35725906]; MED9 (IntAct/CORUM) [PMID 14681455, 15175163, 35725906]; OPA1 (CORUM) [PMID 14576168].